SOSS complex
Bos taurus, Gene Ontology annotations

A protein complex that functions downstream of the MRN complex to promote DNA repair and the G2/M checkpoint. The SOSS complex associates with single-stranded DNA at DNA lesions and is composed of SOSS-B (SOSS-B1/OBFC2B or SOSS-B2/OBFC2A), SOSS-A/INTS3 and SOSS-C/C9orf80.

Identifier: GO:0070876
Parent terms: is a nuclear protein-containing complex
Aspect: cellular component
Evidence codes: IBA biological aspect of ancestor; IEA electronic annotation; ISS sequence or structural similarity

Genes annotated directly (4):
- INIP (INTS3 and NABP interacting protein): part of, IEA; ISS; IBA
- INTS3 (integrator complex subunit 3): part of, IEA
- NABP1 (nucleic acid binding protein 1): part of, IBA
- NABP2 (nucleic acid binding protein 2): part of, ISS; IBA
